Organism: Mus musculus
Source: Mouse Genome Informatics, Mammalian Phenotype annotations of single-gene genotypes

Genes whose perturbation gives this phenotype (2):
- Far2 (fatty acyl CoA reductase 2): Far2<em1Akih>/Far2<em1Akih> PMID:35238077
- Hsd3b6 (hydroxy-delta-5-steroid dehydrogenase, 3 beta- and steroid delta-isomerase 6): Hsd3b6<tm1.2Hokh>/Hsd3b6<tm1.2Hokh> PMID:37117756

Phenotype: increased tear production
increased production of the amount of fluid produced in the eye
Identifier: MP:0020219
Synonyms: hyperlachrymation; hyperlacrimation; increased lachrymation; increased lacrimation; increased tear secretion
Parent terms: is a abnormal tear production
